Organism: Canis lupus familiaris
Source: Gene Ontology annotations
Aspect: molecular function
Evidence codes: IEA electronic annotation

Genes annotated directly (1):
- COASY (Coenzyme A synthase): enables, IEA

GO term: pantetheine-phosphate adenylyltransferase activity
Catalysis of the reaction: ATP + pantetheine 4'-phosphate = 3'-dephospho-CoA + diphosphate.
Identifier: GO:0004595
Synonyms: ATP:pantetheine-phosphate adenylyltransferase activity; phosphopantetheine adenylyltransferase activity
Parent terms: is a adenylyltransferase activity
